Organism: Homo sapiens
Source: Alliance of Genome Resources disease annotations
Evidence codes: IAGP association of genotype and phenotype

Associated genes (1):
- CTSC (cathepsin C): implicated, IAGP

Disease: aggressive periodontitis 1
A periodontitis that has material basis in homozygous mutation in the CTSC gene on chromosome 11q14.
Identifier: DOID:0061237
Synonyms: juvenile periodontitis; PDON1; prepubertal periodontitis
Parent terms: is a aggressive periodontitis
